Organism: Drosophila melanogaster
Source: FlyEnrichr library GO Biological Process GeneRIF Predicted zscore
Set type: genes predicted for the term from their co-expression with genes already linked to it

Genes (41):
- Ada2a (transcriptional Adaptor 2a)
- alpha-Spec (alpha Spectrin)
- AP-2alpha (Adaptor Protein complex 2, alpha subunit)
- Apc (APC-like)
- boss (bride of sevenless)
- CarT (Carcinine transporter)
- chp (chaoptin)
- Culd (CUB and LDLa domain)
- Dab (Disabled)
- Dark (Death-associated APAF1-related killer)
- Dhc64C (Dynein heavy chain 64C)
- Fbxl4 (F box and leucine-rich-repeat gene 4)
- Hcs (Holocarboxylase synthetase)
- hiw (highwire)
- Ipk1 (Inositol phosphate kinase 1)
- Kdm2 (Lysine demethylase 2)
- kst (karst)
- l(2)gd1 (lethal (2) giant discs 1)
- Lrrk (Leucine-rich repeat kinase)
- mib1 (mind bomb 1)
- Mob2 (Mob2)
- mon2 (monensin sensitivity 2)
- mop (myopic)
- norpA (no receptor potential A)
- par-1 (par-1)
- Pi4KIIIalpha (Phosphatidylinositol 4-kinase III alpha)
- Piezo (piezo)
- Pkn (Protein kinase N)
- Pph13 (PvuII-PstI homology 13)
- Prosap (prosap)
- Rbcn-3A (Rabconnectin-3A)
- Sara (Smad anchor for receptor activation)
- Sos (Son of sevenless)
- spg (sponge)
- stops (slow termination of phototransduction)
- Tnks (tankyrase)
- trio (trio)
- trp (transient receptor potential)
- trr (trithorax-related)
- Uvrag (UV-resistance associated gene)
- wnd (wallenda)

Gene list: protein localization to rhabdomere (GO:1990146)
